Compound: CHEMBL1934130
Species: Homo sapiens
Database: Probes & Drugs

Targets (4):
- DRD2 (dopamine receptor D2): biochemical pActivity 5.82
- KCNH2 (potassium voltage-gated channel subfamily H member 2): biochemical pActivity 5.7
- MCHR2 (melanin concentrating hormone receptor 2): cellular pActivity 8.44
- SLC6A4 (solute carrier family 6 member 4): biochemical pActivity 5.0
